abnormal celiac lymph node morphology
Mus musculus, Mouse Genome Informatics, Mammalian Phenotype annotations of single-gene genotypes

any structural anomaly of the visceral glands that are associated with the branches of the celiac artery, including the gastric, hepatic, and pancreaticolienal (splenic) lymph nodes

Identifier: MP:0009626
Synonyms: abnormal coeliac lymph node morphology
Parent terms: is a abnormal abdominal lymph node morphology

Genes whose perturbation gives this phenotype (1):
- C9orf72 (C9orf72, member of C9orf72-SMCR8 complex): C9orf72<tm1Lagi>/C9orf72<tm1Lagi> PMID:27112497
